# MP_DECREASED_SUSCEPTIBILITY_TO_INDUCED_HYPOTHERMIA

Organism: Mus musculus
Source: MSigDB 2026.2.Mm, Mammalian Phenotype Ontology

smaller than expected drop in body temperature in response to treatment (cold-exposure, dietary restriction, ethanol treatment, etc..) designed to induce hypothermia

Members (14):
Adipoq, Arrdc3, Cidea, Etfbkmt, G0s2, Igf2bp2, Kit, Lrp6, Nr1d1, Plin3, Pnrc2, Rab44, Timp3, Trpv1

Exact source: MP:0020523
